Organism: Schizosaccharomyces pombe
Source: PomBase single-locus phenotype annotations

Genes whose perturbation gives this phenotype (26):
- bqt4 (integral nuclear inner membrane protein Bqt4): bqt4-IDR(364-413) (other, Overexpression, microscopy) PMID:38825008
- chp1 (heterochromatin (HP1) family chromodomain protein Chp1): chp1-WY/DPS (amino_acid_insertion_and_deletion, Not assayed or wild type, cell growth assay) PMID:22727667; chp1-N38Y (amino_acid_mutation, Not assayed or wild type, cell growth assay) PMID:22727667
- cid14 (TRAMP complex poly(A) polymerase subunit Cid14): cid14delta (deletion, transcript expression level) PMID:22683269
- clr3 (class 2 histone deacetylase Clr3): clr3+ (wild_type, Overexpression, reporter gene assay) PMID:18809570
- csi1 (protein Csi1): csi1delta (deletion, reporter gene assay) PMID:26744419
- dcr1 (dicer): dcr1-R1322A (amino_acid_mutation, Not assayed or wild type, quantitative PCR) PMID:21847092
- dna2 (DNA replication endonuclease-helicase Dna2): dna2-C2 (amino_acid_mutation, Not assayed or wild type, reporter gene assay) PMID:18493607
- eso1 (mitotic cohesin N-acetyltransferase/DNA polymerase eta Eso1 fusion protein): eso1-G799D (amino_acid_mutation, Not assayed or wild type, cell growth assay) PMID:23050226; eso1-W804G (amino_acid_mutation, Not assayed or wild type, cell growth assay) PMID:23050226
- ima1 (inner nuclear membrane protein Ima1): ima1delta (deletion, reporter gene assay) PMID:26744419
- lem2 (LEM domain nuclear inner membrane protein Heh1/Lem2): lem2deltaN (partial_amino_acid_deletion, Not assayed or wild type, reporter gene assay) PMID:26744419
- meu6 (pleckstrin homology domain protein Meu6): meu6delta (deletion, cell growth assay) PMID:25774602
- mis12 (MIS12/MIND complex Mis12): mis12-537 (amino_acid_mutation, Not assayed or wild type, reporter gene assay) PMID:35970865
- nuf2 (protein Nuf2): nuf2-2 (unknown, Not assayed or wild type, cell growth assay) PMID:35970865
- pht1 (histone H2A.Z-like protein Pht1): pht1delta (deletion, transcript expression level) PMID:24957674
- psc3 (mitotic cohesin complex non-SMC subunit Psc3): psc3-4T (unknown, Not assayed or wild type, microscopy) PMID:11780129
- pts1 (proteasome core particle subunit beta 5): pts1-727 (unknown, Not assayed or wild type, reporter gene assay) PMID:24710126
- rad2 (FEN-1 endonuclease Rad2): rad2delta (deletion, reporter gene assay) PMID:18493607
- res2 (MBF transcription factor complex subunit Res2): res2delta (deletion, quantitative PCR) PMID:34731638
- set1 (histone H3-K4 methyltransferase Set1): set1-F (fusion_or_chimera, Not assayed or wild type, quantitative PCR) PMID:25356590; set1-nSETdelta (fusion_or_chimera, Knockdown, quantitative PCR) PMID:25356590
- spf1 (Set1C PHD finger subunit Spf1): spf1delta (deletion, quantitative PCR) PMID:25356590
- swd1 (Set1C complex subunit Swd1): swd1delta (deletion, quantitative PCR) PMID:25356590
- swi2 (DNA recombination mediator Swi2): swi2delta (deletion, reporter gene assay) PMID:15537537
- swi6 (heterochromatin (HP1) family chromodomain protein Swi6): swi6-S192-S274A (amino_acid_mutation, Not assayed or wild type, Western blot assay) PMID:19136623
- tls1 (splicing factor Tls1): tls1delta (deletion, reporter gene assay) PMID:25245948
- tor1 (TORC2 serine/threonine protein kinase Tor1): tor1delta (deletion, reporter gene assay) PMID:29632066
- xap5 (splicing factor, xap-5-like protein): xap5delta (deletion, transcript expression level) PMID:24957674

Further genes annotated to more specific terms (74):
ada2, ago1, alp14, alp5, ccq1, ccr4, cid1, cid11, cid13, cid16, clr4, cwf2, dfp1, dpb3, dpb4, epe1, gcn5, hat1, hht3, hif2, hos2, iec1, ies4, leo1, man1,
mlo3, mot2, mto1, ngg1, nht1, not2, not3, nse5, nup132, pcf1, pdp3, pli1, pmt3, poz1, prp1, prp16, prp2, prp4, raf1, rap1, rcd1, rpb2, rsc1, set3, sgf11,
sgf29, sim3, snt1, spc34, spd1, SPOM_SPAC1071.09C, SPOM_SPAC9G1.08C, spt16, spt3, spt7, spt8, ssa1, ssa2, sus1, swi1, tas3, taz1, teb1, tfs1, trt1, ubp8, ulp1, wee1, xdj1

Phenotype: normal chromatin silencing at centromere
A transcription regulation phenotype observed in the vegetative growth phase of the life cycle in which chromatin silencing at centromeric regions is normal (i.e. indistinguishable from wild type). Chromatin silencing is the observed effect of processes that repress transcription in a region of the genome that is normally assembled into heterochromatin or CENP-A-containing chromatin (the latter is found at the centromere central core).
Identifier: FYPO:0002360
Synonyms: normal chromatin silencing at centromere during vegetative growth
Parent terms: is a normal chromatin silencing
Child terms with annotated genes: normal chromatin silencing at centromere outer repeat (67); normal chromatin silencing at centromere inner repeat (16)
